# negative regulation of cell-cell adhesion

Organism: Homo sapiens
Source: miEAA, miRPathDB GO Biological process mature

microRNAs (12):
hsa-miR-125b-5p, hsa-miR-135a-5p, hsa-miR-138-5p, hsa-miR-1471, hsa-miR-153-3p, hsa-miR-199a-5p, hsa-miR-21-5p, hsa-miR-22-3p, hsa-miR-27a-5p, hsa-miR-3191-5p, hsa-miR-326, hsa-miR-6755-3p
